# Accessory nipple

Organism: Homo sapiens
Source: DisGeNET, all sources
Class: Congenital Abnormality

Score 0.1 to 0.3 (37):
- GPC3 (glypican 3)
- ACTB (actin beta)
- DHODH (dihydroorotate dehydrogenase (quinone))
- MEGF8 (multiple EGF like domains 8)
- GPC4 (glypican 4)
- KRAS (KRas proto-oncogene, GTPase)
- NONO (non-POU domain containing octamer binding)
- MASP1 (MBL associated serine protease 1)
- TCF4 (transcription factor 4)
- TFAP2A (transcription factor AP-2 alpha)
- TFAP2B (transcription factor AP-2 beta)
- KAT6A (lysine acetyltransferase 6A)
- TRRAP (transformation/transcription domain associated protein)
- IKBKG (inhibitor of nuclear factor kappa B kinase regulatory subunit gamma)
- TP63 (tumor protein p63)
- PIGL (phosphatidylinositol glycan anchor biosynthesis class L)
- HDAC4 (histone deacetylase 4)
- KIAA0586 (KIAA0586)
- ZEB2 (zinc finger E-box binding homeobox 2)
- COLEC10 (collectin subfamily member 10)
- PNPLA6 (patatin like domain 6, lysophospholipase)
- PGAP2 (post-GPI attachment to proteins 2)
- RNF216 (ring finger protein 216)
- TMCO1 (transmembrane and coiled-coil domains 1)
- PIGV (phosphatidylinositol glycan anchor biosynthesis class V)
- HDAC8 (histone deacetylase 8)
- KLHL7 (kelch like family member 7)
- ARHGAP31 (Rho GTPase activating protein 31)
- PORCN (porcupine O-acyltransferase)
- COLEC11 (collectin subfamily member 11)
- CSPP1 (centrosome and spindle pole associated protein 1)
- PIGO (phosphatidylinositol glycan anchor biosynthesis class O)
- PIGY (phosphatidylinositol glycan anchor biosynthesis class Y)
- PGAP3 (post-GPI attachment to proteins phospholipase 3)
- CKAP2L (cytoskeleton associated protein 2L)
- ASXL1 (ASXL transcriptional regulator 1)
- PIGW (phosphatidylinositol glycan anchor biosynthesis class W)

Score below 0.1, mostly text-mined (1):
- BRCA2 (BRCA2 DNA repair associated)

UMLS: C0266011
